Disease: brain glioma
Species: Homo sapiens
Database: Alliance of Genome Resources disease annotations
Description: A brain cancer that has material basis in glial cells.
Identifier: DOID:0060108
Synonyms: Familial Glioma of Brain
Parent terms: is a brain cancer; is a high grade glioma
Child terms with annotated genes: brain glioblastoma multiforme (5); chordoid glioma (1); brain stem glioma (1); optic nerve glioma (1)
Evidence codes: IAGP association of genotype and phenotype; IEA electronic annotation; IEP expression pattern; IMP mutant phenotype

Associated genes (17):
- ADAM3A (ADAM metallopeptidase domain 3A (pseudogene)): implicated, IAGP PMID:21138945
- XRCC1 (X-ray repair cross complementing 1): implicated, IAGP PMID:18330515
- MIR21 (microRNA 21): marker, IEP PMID:25059666
- GAPDH (glyceraldehyde-3-phosphate dehydrogenase): marker via orthology, IEA based on Gapdh (Rno)
- PIK3CD (phosphatidylinositol-4,5-bisphosphate 3-kinase catalytic subunit delta): implicated via orthology, IEA based on Pi3K92E (Dme)
- FAS (Fas cell surface death receptor): implicated via orthology, IEA based on Fas (Rno)
- VEGFA (vascular endothelial growth factor A): marker, IEP PMID:33900414
- KDR (kinase insert domain receptor): marker, IEP PMID:33900414
- CASP3 (caspase 3): implicated via orthology, IEA based on Casp3 (Rno)
- BAX (BCL2 associated X, apoptosis regulator): marker via orthology, IEA based on Bax (Rno)
- FASLG (Fas ligand): implicated via orthology, IEA based on Faslg (Rno)
- PIK3CB (phosphatidylinositol-4,5-bisphosphate 3-kinase catalytic subunit beta): implicated via orthology, IEA based on Pi3K92E (Dme)
- PTPRB (protein tyrosine phosphatase receptor type B): marker, IEP PMID:33900414 | implicated, IMP PMID:16923162
- BCL2 (BCL2 apoptosis regulator): marker via orthology, IEA based on Bcl2 (Rno)
- FADD (Fas associated via death domain): marker via orthology, IEA based on Fadd (Rno)
- XRCC3 (X-ray repair cross complementing 3): implicated, IAGP PMID:18330515
- FOXA1 (forkhead box A1): marker, IEP PMID:23510544

Further genes annotated to more specific terms (8):
NF1, SUFU, LRRC32, EEF2, PRKCA, PDGFRA, NCAM1, MIR139
